Organism: Rattus norvegicus
Source: miEAA, GO Annotations indirect mature

microRNAs (1):
rno-miR-199a-5p

microRNA set: SUMO transferase activity (GO:0019789)
